# CP7

Organism: Caenorhabditis elegans
Source: Alliance of Genome Resources curated wild-type expression

Male specific motor neuron in ventral cord

Genes expressed here (3):
- bnc-1 (Basonuclin zinc finger protein homolog): (larva Ce, expression assay) PMID:28056346; (adult Ce, expression assay) PMID:28056346; 1 more
- pdf-1 (Pigment dispersing factor homolog pdf-1): (Nematoda Life Stage, in situ reporter) PMID:23143519
- tph-1 (Biopterin-dependent aromatic amino acid hydroxylase family profile domain-containing protein): (Nematoda Life Stage, in situ reporter) PMID:33378642

Identifier: WBbt:0004889
Parent terms: is a CP neuron
